Lysosomes (subcellular location)
Homo sapiens, Human Protein Atlas

Genes (20):
- CLTA (clathrin light chain A)
- CLTC (clathrin heavy chain)
- GRN (granulin precursor)
- HGS (hepatocyte growth factor-regulated tyrosine kinase substrate)
- KICS2 (KICSTOR subunit 2)
- LAMTOR4 (late endosomal/lysosomal adaptor, MAPK and MTOR activator 4)
- RAB7A (RAB7A, member RAS oncogene family)
- RPS6KC1 (ribosomal protein S6 kinase C1)
- RPTOR (regulatory associated protein of MTOR complex 1)
- SCARB1 (scavenger receptor class B member 1)
- SNX1 (sorting nexin 1)
- SNX2 (sorting nexin 2)
- SNX6 (sorting nexin 6)
- STX7 (syntaxin 7)
- TFRC (transferrin receptor)
- TMEM106B (transmembrane protein 106B)
- TMEM192 (transmembrane protein 192)
- VPS26A (VPS26 retromer complex component A)
- VPS35 (VPS35 retromer complex component)
- VPS36 (vacuolar protein sorting 36 homolog)
